# Monosomy 13q14 syndrome

Organism: Homo sapiens
Source: Orphanet rare diseases and associated genes

Monosomy 13q14 is a rare chromosomal anomaly syndrome, resulting from a partial deletion of the long arm of chromosome 13, characterized by developmental delay, variable degrees of intellectual disability, retinoblastoma and craniofacial dysmorphism (incl. micro/dolichocephaly, high and broad forehead, prominent eyebrows, thick, anteverted ear lobes, short nose with a broad nasal bridge and bulbous tip, prominent philtrum, large mouth with thin upper lip and thick, everted lower lip). Other features reported include high birth weight, macrocephaly, pinealoma, hepatomegaly, inguinal hernia and cryptorchidism.

Associated genes (1):
- RB1 (RB transcriptional corepressor 1): role in the phenotype, PMID:21505449

Identifier: ORPHA:1587
Parent terms: is a Syndromic epicanthus; is a Partial deletion of the long arm of chromosome 13 syndrome; is a Chromosomal anomaly with cataract
